SLC35D3 (Homo sapiens): relations recorded in curated interaction databases

SLC35D3 interacts with ATP6V0A1 (IntAct/BioGRID) [PMID 28514442]; CLK1 (BioGRID) [PMID 26167880]; GPCPD1 (IntAct/BioGRID) [PMID 28514442, 33961781].